Organism: Homo sapiens
Source: Human Phenotype Ontology gene annotations

Genes with this phenotype in their diseases (3):
- AMACR (alpha-methylacyl-CoA racemase): congenital bile acid synthesis defect 4 (OMIM:214950, 1/1)
- CYP3A4 (cytochrome P450 family 3 subfamily A member 4): vitamin D-dependent rickets, type 3 (OMIM:619073, 2/2)
- CYP2R1 (cytochrome P450 family 2 subfamily R member 1): vitamin D hydroxylation-deficient rickets, type 1B (OMIM:600081, 1/1)

Genes in whose patients this phenotype was looked for and not seen (1):
- CYP27B1 (cytochrome P450 family 27 subfamily B member 1): vitamin D-dependent rickets, type 1A (OMIM:264700, 0/4)

Phenotype: Decreased circulating calcifediol concentration
A reduced concentration of calcifediol in the blood. Calcifediol is also known as calcidiol, 25-hydroxycholecalciferol and 25-Hydroxyvitamin D3.
Identifier: HP:0012053
Synonyms: Decreased 25-hydroxyvitamin D3; Low serum 25-hydroxycholecalciferol; Low serum calcidiol; Low serum calcifediol
Parent terms: is a Abnormal circulating vitamin D concentration
